Organism: Homo sapiens
Source: DSigDB
Evidence: PubChem bioassay activity

Targets (16):
- ABL1 (ABL proto-oncogene 1, non-receptor tyrosine kinase)
- ALPG (alkaline phosphatase, germ cell): IC50_Mean 2.71 uM
- ALPI (alkaline phosphatase, intestinal): IC50_Mean 0.262 uM; IC50_Mean 1.19 uM
- BAZ2B (bromodomain adjacent to zinc finger domain 2B): Potency 12.5893 uM
- EHMT2 (euchromatic histone lysine methyltransferase 2): Potency 2.8184 uM
- GFER (growth factor, augmenter of liver regeneration)
- L3MBTL1 (L3MBTL histone methyl-lysine binding protein 1): Potency 3.1623 uM
- MBD2 (methyl-CpG binding domain protein 2)
- NR2E3 (nuclear receptor subfamily 2 group E member 3)
- POLH (DNA polymerase eta): Potency 8.9125 uM; Potency 19.0115 uM
- POLI (DNA polymerase iota): Potency 15.003 uM
- POLK (DNA polymerase kappa): Potency 3.5481 uM; Potency 3.9811 uM; Potency 7.5193 uM
- PSIP1 (PC4 and SRSF1 interacting protein 1): IC50 0.09227 uM; IC50 1.742 uM
- RIN1 (Ras and Rab interactor 1)
- SENP1 (SUMO specific peptidase 1)
- UHRF1 (ubiquitin like with PHD and ring finger domains 1)

Compound: Mangiferin
